Organism: Homo sapiens
Source: Probes & Drugs

Targets (12):
- CYP2D6 (cytochrome P450 family 2 subfamily D member 6 (gene/pseudogene)): biochemical pActivity 5.55
- FTL (ferritin light chain): biochemical pActivity 4.55
- USP2 (ubiquitin specific peptidase 2): biochemical pActivity 4.6
- RECQL (RecQ like helicase): biochemical pActivity 5.15
- CYP1A2 (cytochrome P450 family 1 subfamily A member 2): biochemical pActivity 5.45
- TSHR (thyroid stimulating hormone receptor): biochemical pActivity 4.5
- MAPK1 (mitogen-activated protein kinase 1): biochemical pActivity 4.5
- NPSR1 (neuropeptide S receptor 1): biochemical pActivity 5.0
- HTT (huntingtin): biochemical pActivity 4.45
- CYP2C19 (cytochrome P450 family 2 subfamily C member 19): biochemical pActivity 5.25
- CYP3A4 (cytochrome P450 family 3 subfamily A member 4): biochemical pActivity 4.6
- CYP2C9 (cytochrome P450 family 2 subfamily C member 9): biochemical pActivity 5.15

Compound: WAY-347363
